Gene set: nucleoside phosphate biosynthetic process
Species: Homo sapiens
Database: Harmonizome dataset GO Biological Process Annotations 2015
Description: The chemical reactions and pathways resulting in the formation of a nucleoside phosphate. (Gene Ontology, GO_1901293)
Link: http://amigo.geneontology.org/amigo/term/GO:1901293
Set type: biological process

Genes (194):
VPS9D1, PAPSS2, LDHC, DUT, CALCRL, PPAT, NMRK1, NPPB, TGFB1, ATP5PD, PANK4, UPP1, DGUOK, MT-ATP8, GARS1, PPCS, ADCY3, PMM1, AK2, DHFR2, ADCY6, GUCY2D, PNP, MTHFD1, TYMS,
KARS1, CAD, HPRT1, UXS1, ADSS2, ALDOA, NME5, ATP6V0A2, UCK1, MT-ATP6, DTYMK, ATP5F1B, SLC35D1, PRPS1L1, GMPPA, TBPL1, SLC26A2, NDUFA10, KYNU, NPR2, ATP5F1C, CTPS2, AK3, PKLR, GUCY2F,
GFUS, ADCY4, NAPRT, GUCY2C, CGAS, GNPNAT1, NME1, ATP5F1E, ADSL, APRT, ATP5PO, UGP2, UAP1, KMO, NADK, AK1, NMNAT3, NPPA, HTR2C, TCIRG1, RFK, COASY, TAAR1, AMPD2, ATIC,
PGM3, CMPK1, SLC35B2, RRM2, GART, NMNAT2, GFPT2, UCKL1, PPCDC, QPRT, DCAKD, GMDS, ME1, DHODH, HAAO, IMPDH2, SLC35B3, ADA, PANK2, DCTD, DHFR, PFAS, MPI, PRTFDC1, GUCY1A2,
ATP5MG, AQP1, UPP2, ATP5PF, PANK3, ATP5MGL, ADCY8, CHCHD10, GUCA2B, ADCY1, UMPS, NME9, PAICS, TK2, DPYD, SLC25A13, NME8, UGDH, SURF1, PRPS2, ADCY10, RRM2B, ATP5MC3, AK7, NMRK2,
ACACB, HTR2B, TK1, CMPK2, NME7, ADK, ATP5F1A, AFMID, NPR1, STOML2, ATP5MF, ACOT7, PRPSAP1, SLC26A1, GMPPB, AK5, NME4, PRPSAP2, DCK, CTPS1, UCK2, NADSYN1, AMPD3, ENTPD8, GFPT1,
ADSS1, ADCY2, ADCY7, GUK1, RP2, UCN2, PAPSS1, ATP5ME, ATP5F1D, ATP6V0A1, PRPS1, AK8, ASPDH, RAMP2, GUCY1A1, ADORA2A, NMNAT1, ATP5MC2, ATP6V0A4, DMAC2L, FLAD1, GUCY1B1, NAMPT, NADK2, NIPSNAP2,
NPPC, ATP5PB, PANK1, AK9, AMPD1, ATP5MC1, ADCY5, MTHFD2L, IMPDH1, NME6, ADM, NME3, RRM1, ADCY9, PMM2, PRKAG2, UPRT, ACACA, GMPS
